microRNA set: RP11-265N6.1
Species: Homo sapiens
Database: miEAA, NPInter precursor

microRNAs (2):
- hsa-mir-24-1
- hsa-mir-6807
